Organism: Caenorhabditis elegans
Source: Gene Ontology annotations
Aspect: biological process
Evidence codes: IBA biological aspect of ancestor

Genes annotated directly (1):
- ubxn-1 (UBX domain-containing protein 1): involved in, IBA

GO term: negative regulation of protein K48-linked deubiquitination
Any process that stops, prevents or reduces the frequency, rate or extent of protein K48-linked deubiquitination.
Identifier: GO:1903094
Synonyms: down regulation of protein K48-linked deubiquitination; down-regulation of protein K48-linked deubiquitination; downregulation of protein K48-linked deubiquitination
Parent terms: is a negative regulation of protein deubiquitination; is a regulation of protein K48-linked deubiquitination
Regulates: negatively regulates protein K48-linked deubiquitination
